Relations of Homo sapiens NOL12 in curated interaction databases, through Pathway Commons

NOL12 interacts with ABT1 (BioGRID) [PMID 33961781]; ADARB1 (BioGRID) [PMID 33961781]; APP (BioGRID) [PMID 21832049]; BEND7 (IntAct/BioGRID) [PMID 32296183]; BHLHA15 (IntAct/BioGRID) [PMID 28514442]; BRD2 (BioGRID) [PMID 31753913]; BRIX1 (BioGRID) [PMID 26186194]; BUD13 (IntAct/BioGRID) [PMID 26186194, 28514442, 33961781]; CCDC137 (IntAct/BioGRID) [PMID 26186194, 28514442, 33961781]; CDCA7L (IntAct/BioGRID) [PMID 32296183]; CDK4 (IntAct/HPRD) [PMID 16169070]; CEP70 (IntAct/BioGRID) [PMID 25416956, 31515488]; CHCHD2 (BioGRID) [PMID 33961781]; CNBP (IntAct/BioGRID) [PMID 28514442]; DAXX (BioGRID) [PMID 33961781]; DDX10 (IntAct/BioGRID) [PMID 26186194, 28514442]; DDX24 (BioGRID) [PMID 26186194]; DDX27 (IntAct/BioGRID) [PMID 26186194, 28514442, 33961781]; DDX31 (IntAct/BioGRID) [PMID 26186194, 28514442]; DDX50 (BioGRID) [PMID 26186194]; DDX54 (IntAct/BioGRID) [PMID 26186194, 28514442, 33961781]; DDX55 (IntAct/BioGRID) [PMID 26186194, 28514442, 33961781]; DHX57 (IntAct/BioGRID) [PMID 26186194, 28514442, 33961781]; DKC1 (IntAct/BioGRID) [PMID 26186194, 28514442]; DOT1L (BioGRID) [PMID 35850772].
NOL12 interacts with DVL2 (BioGRID) [PMID 21516116]; DVL3 (IntAct/BioGRID) [PMID 25416956]; EBNA1BP2 (BioGRID) [PMID 26186194]; FGF17 (BioGRID) [PMID 33961781]; FGFBP1 (BioGRID) [PMID 33961781]; FTSJ3 (IntAct/BioGRID) [PMID 26186194, 28514442, 33961781]; FYTTD1 (IntAct/BioGRID) [PMID 26186194, 28514442, 33961781]; GNL2 (IntAct/BioGRID) [PMID 26186194, 28514442]; GPATCH4 (IntAct/BioGRID) [PMID 28514442, 33961781]; GTPBP4 (IntAct/BioGRID) [PMID 26186194, 28514442]; H1-1 (IntAct/BioGRID) [PMID 26186194, 28514442, 33961781]; H1-4 (BioGRID) [PMID 33961781]; H1-6 (IntAct/BioGRID) [PMID 28514442]; H1-7 (BioGRID) [PMID 33961781]; H2AC4 (IntAct/BioGRID) [PMID 30021884]; H2AC8 (IntAct/BioGRID) [PMID 30021884]; KIAA1191 (IntAct/HPRD) [PMID 16169070]; KNOP1 (BioGRID) [PMID 26186194]; KRI1 (BioGRID) [PMID 26186194, 33961781]; KRR1 (BioGRID) [PMID 26186194, 33961781]; KRTAP10-6 (IntAct/BioGRID) [PMID 32296183]; KRTAP10-7 (IntAct/BioGRID) [PMID 25416956]; LARP1 (IntAct/BioGRID) [PMID 26186194, 28514442]; LARP7 (BioGRID) [PMID 26186194, 33961781]; LIN28B (BioGRID) [PMID 26186194].
NOL12 interacts with LYAR (BioGRID) [PMID 33961781]; MAGEB2 (BioGRID) [PMID 33961781]; MAK16 (IntAct/BioGRID) [PMID 28514442]; MCC (IntAct/BioGRID) [PMID 32296183]; MEN1 (BioGRID) [PMID 35850772]; MRPS10 (BioGRID) [PMID 26186194]; MRPS11 (BioGRID) [PMID 26186194]; MRPS14 (BioGRID) [PMID 26186194]; MRPS18A (BioGRID) [PMID 26186194]; MRPS18C (IntAct/BioGRID) [PMID 26186194, 28514442]; MRPS25 (BioGRID) [PMID 26186194]; MRPS26 (BioGRID) [PMID 26186194]; MRPS27 (BioGRID) [PMID 26186194]; MRPS31 (IntAct/BioGRID) [PMID 26186194, 28514442]; MRPS33 (BioGRID) [PMID 26186194, 33961781]; MRPS35 (IntAct/BioGRID) [PMID 26186194, 28514442, 33961781]; MRPS5 (BioGRID) [PMID 26186194]; MRPS9 (IntAct/BioGRID) [PMID 26186194, 28514442, 33961781]; MYC (BioGRID) [PMID 35013218]; MYCN (BioGRID) [PMID 35013218]; NAT10 (IntAct/BioGRID) [PMID 26186194, 28514442]; NEIL1 (BioGRID) [PMID 33961781]; NHP2 (BioGRID) [PMID 26186194]; NIFK (BioGRID) [PMID 26186194, 33961781]; NLE1 (IntAct/BioGRID) [PMID 26186194, 28514442].
NOL12 interacts with NOP2 (BioGRID) [PMID 26186194]; NOP53 (BioGRID) [PMID 33961781]; NPM1 (BioGRID) [PMID 26186194, 33961781]; NPM3 (BioGRID) [PMID 33961781]; NSA2 (BioGRID) [PMID 26186194]; PAK1IP1 (BioGRID) [PMID 26186194]; PPAN (IntAct/BioGRID) [PMID 26186194, 28514442]; PRR11 (BioGRID) [PMID 26186194]; PTCD3 (IntAct/BioGRID) [PMID 26186194, 28514442]; PUM3 (IntAct/BioGRID) [PMID 26186194, 28514442, 33961781]; RARA (BioGRID) [PMID 26186194, 33961781]; RBM19 (IntAct/BioGRID) [PMID 26186194, 28514442, 33961781]; RBM28 (BioGRID) [PMID 26186194, 33961781]; RBM34 (IntAct/BioGRID) [PMID 26186194, 28514442]; RIOX2 (BioGRID) [PMID 26186194, 33961781]; RPF1 (BioGRID) [PMID 26186194]; RPL11 (BioGRID) [PMID 33961781]; RPL13 (BioGRID) [PMID 33961781]; RPL13A (BioGRID) [PMID 33961781]; RPL14 (BioGRID) [PMID 26186194, 33961781]; RPL18A (BioGRID) [PMID 33961781]; RPL19 (BioGRID) [PMID 33961781]; RPL26L1 (IntAct/BioGRID) [PMID 26186194, 28514442, 33961781]; RPL31 (BioGRID) [PMID 33961781]; RPL4 (BioGRID) [PMID 33961781].
NOL12 interacts with RPL7A (BioGRID) [PMID 33961781]; RPL8 (BioGRID) [PMID 33961781]; RPS10 (BioGRID) [PMID 33961781]; RPS16 (BioGRID) [PMID 33961781]; RPS19 (BioGRID) [PMID 33961781]; RPS2 (BioGRID) [PMID 33961781]; RPS3A (BioGRID) [PMID 26186194]; RPS5 (IntAct/BioGRID) [PMID 26186194, 28514442]; RPS6 (IntAct/BioGRID) [PMID 29568061, 33961781]; RPS8 (BioGRID) [PMID 33961781]; RPSA (BioGRID) [PMID 33961781]; RPSA2 (BioGRID) [PMID 33961781]; RRP8 (IntAct/BioGRID) [PMID 26186194, 28514442, 33961781]; RSL1D1 (BioGRID) [PMID 33961781]; SAP18 (IntAct/BioGRID/HPRD) [PMID 16169070]; SART3 (IntAct/BioGRID) [PMID 28514442]; SF3B1 (BioGRID) [PMID 26186194]; SF3B2 (BioGRID) [PMID 26186194]; SF3B3 (IntAct/HPRD) [PMID 16169070]; SLC25A38 (IntAct/HPRD) [PMID 16169070]; SOD2 (IntAct/BioGRID/HPRD) [PMID 16169070]; SPANXN2 (IntAct/BioGRID) [PMID 32296183]; SRSF1 (BioGRID) [PMID 33961781]; SRSF12 (IntAct/BioGRID) [PMID 26186194, 28514442, 33961781]; SRSF5 (BioGRID) [PMID 33961781].
NOL12 interacts with SRSF6 (BioGRID) [PMID 33961781]; SSX2IP (IntAct/BioGRID) [PMID 25416956]; STAU1 (IntAct/BioGRID) [PMID 26186194, 28514442]; SURF6 (BioGRID) [PMID 26186194]; TERF1 (IntAct/BioGRID) [PMID 21044950]; TSPYL2 (IntAct/BioGRID) [PMID 32296183]; TUBA8 (IntAct/BioGRID) [PMID 26186194, 28514442, 33961781]; UBE2O (IntAct/BioGRID) [PMID 26186194, 28514442, 33961781]; YBX2 (BioGRID) [PMID 33961781]; ZBTB24 (BioGRID) [PMID 26186194]; ZC3HAV1 (IntAct/BioGRID) [PMID 26186194, 28514442, 33961781]; ZCCHC7 (IntAct/BioGRID) [PMID 28514442, 33961781]; ZCRB1 (IntAct/BioGRID) [PMID 26186194, 28514442]; ZNF189 (IntAct/BioGRID) [PMID 26186194, 28514442, 33961781]; ZNF346 (BioGRID) [PMID 33961781]; ZNF512 (IntAct/BioGRID) [PMID 26186194, 28514442]; ZNF668 (IntAct/BioGRID) [PMID 26186194, 28514442, 33961781]; ZNF689 (IntAct/BioGRID) [PMID 26186194, 28514442, 33961781]; ZNF770 (BioGRID) [PMID 26186194, 33961781]; ZRANB1 (BioGRID) [PMID 35944360].